# NLK (nemo like kinase)

Organism: Homo sapiens
Source: KEA3, PhosphoNetworks.rawKSI library
Content: substrates found on protein microarrays (PhosphoNetworks)

Substrates (20):
- PRKACA (protein kinase cAMP-activated catalytic subunit alpha)
- TBC1D10B (TBC1 domain family member 10B)
- GPBP1L1 (GC-rich promoter binding protein 1 like 1)
- NDUFB4 (NADH:ubiquinone oxidoreductase subunit B4)
- LIG1 (DNA ligase 1)
- XRCC2 (X-ray repair cross complementing 2)
- CFHR1 (complement factor H related 1)
- UBE2K (ubiquitin conjugating enzyme E2 K)
- ABI2 (abl interactor 2)
- WDR45B (WD repeat domain 45B)
- NFATC4 (nuclear factor of activated T cells 4)
- TOX (thymocyte selection associated high mobility group box)
- EXOSC7 (exosome component 7)
- BCKDK (branched chain keto acid dehydrogenase kinase)
- ECHS1 (enoyl-CoA hydratase, short chain 1)
- CSRP3 (cysteine and glycine rich protein 3)
- HLCS (holocarboxylase synthetase)
- SPACA9 (sperm acrosome associated 9)
- PRICKLE3 (prickle planar cell polarity protein 3)
- TEAD3 (TEA domain transcription factor 3)
